# TOX4

Organism: Homo sapiens
Source: miEAA, NPInter mature

microRNAs (46):
hsa-miR-10a-3p, hsa-miR-1193, hsa-miR-124-3p, hsa-miR-1243, hsa-miR-1262, hsa-miR-1271-5p, hsa-miR-138-2-3p, hsa-miR-1827, hsa-miR-185-3p, hsa-miR-192-3p, hsa-miR-21-3p, hsa-miR-26a-1-3p, hsa-miR-26a-2-3p, hsa-miR-29b-2-5p, hsa-miR-302d-3p, hsa-miR-3155a, hsa-miR-3173-3p, hsa-miR-340-3p, hsa-miR-369-3p, hsa-miR-376a-5p, hsa-miR-4261, hsa-miR-4272, hsa-miR-4311, hsa-miR-432-3p, hsa-miR-4330,
hsa-miR-483-3p, hsa-miR-484, hsa-miR-509-3-5p, hsa-miR-509-3p, hsa-miR-517-5p, hsa-miR-539-5p, hsa-miR-561-3p, hsa-miR-576-3p, hsa-miR-581, hsa-miR-608, hsa-miR-628-3p, hsa-miR-650, hsa-miR-653-5p, hsa-miR-655-3p, hsa-miR-656-3p, hsa-miR-664a-3p, hsa-miR-718, hsa-miR-892a, hsa-miR-892b, hsa-miR-9-3p, hsa-miR-922
